# Hospital acquired pneumonia

Organism: Homo sapiens
Source: DisGeNET, all sources
Class: Disease or Syndrome

Score below 0.1, mostly text-mined (25):
- CRP (C-reactive protein)
- ALB (albumin)
- CYP1A1 (cytochrome P450 family 1 subfamily A member 1)
- ACE (angiotensin I converting enzyme)
- SLC9A6 (solute carrier family 9 member A6)
- ACACA (acetyl-CoA carboxylase alpha)
- AMBP (alpha-1-microglobulin/bikunin precursor)
- ATP12A (ATPase H+/K+ transporting non-gastric alpha2 subunit)
- ATP4A (ATPase H+/K+ transporting subunit alpha)
- BCL2A1 (BCL2 related protein A1)
- CALCA (calcitonin related polypeptide alpha)
- F2 (coagulation factor II, thrombin)
- IL6 (interleukin 6)
- IL17A (interleukin 17A)
- MAPT (microtubule associated protein tau)
- NFYB (nuclear transcription factor Y subunit beta)
- PON1 (paraoxonase 1)
- TNF (tumor necrosis factor)
- UROD (uroporphyrinogen decarboxylase)
- IL23A (interleukin 23 subunit alpha)
- COPD (Pulmonary disease, chronic obstructive, severe early-onset)
- MIR125A (microRNA 125a)
- SFTPA2 (surfactant protein A2)
- MIR374B (microRNA 374b)
- VIM2P (vimentin 2, pseudogene)

UMLS: C0949083
